Organism: Homo sapiens
Source: Enrichr library Rummagene signatures
Set type: gene sets mined from supplementary tables of open-access papers
Resource: https://rummagene.com/

Labelled up (57):
- SEMA3C (semaphorin 3C)
- LPCAT2 (lysophosphatidylcholine acyltransferase 2)
- P4HA2 (prolyl 4-hydroxylase subunit alpha 2)
- AKT3 (AKT serine/threonine kinase 3)
- FBXW8 (F-box and WD repeat domain containing 8)
- CXCL2 (C-X-C motif chemokine ligand 2)
- RFLNB (refilin B)
- EPYC (epiphycan)
- BMP1 (bone morphogenetic protein 1)
- TMEM44 (transmembrane protein 44)
- KCNMA1 (potassium calcium-activated channel subfamily M alpha 1)
- PTPN14 (protein tyrosine phosphatase non-receptor type 14)
- PTPN21 (protein tyrosine phosphatase non-receptor type 21)
- TLN2 (talin 2)
- ARF1 (ARF GTPase 1)
- HS3ST3A1 (heparan sulfate-glucosamine 3-sulfotransferase 3A1)
- CALD1 (caldesmon 1)
- PROC (protein C, inactivator of coagulation factors Va and VIIIa)
- IL2RB (interleukin 2 receptor subunit beta)
- PRR16 (proline rich 16)
- MB21D2 (Mab-21 domain containing 2)
- FBLN1 (fibulin 1)
- MATN3 (matrilin 3)
- PMEPA1 (prostate transmembrane protein, androgen induced 1)
- CXCL3 (C-X-C motif chemokine ligand 3)
- TUBB6 (tubulin beta 6 class V)
- CEP290 (centrosomal protein 290)
- ODF2 (outer dense fiber of sperm tails 2)
- DNAAF9 (dynein axonemal assembly factor 9)
- NMT2 (N-myristoyltransferase 2)
- TGFB1I1 (transforming growth factor beta 1 induced transcript 1)
- TMEM59L (transmembrane protein 59 like)
- NEDD9 (neural precursor cell expressed, developmentally down-regulated 9)
- CXCL1 (C-X-C motif chemokine ligand 1)
- CHST3 (carbohydrate sulfotransferase 3)
- PLEKHG1 (pleckstrin homology and RhoGEF domain containing G1)
- ABCA13 (ATP binding cassette subfamily A member 13)
- H2BC11 (H2B clustered histone 11)
- AP1S2 (adaptor related protein complex 1 subunit sigma 2)
- TENM2 (teneurin transmembrane protein 2)
- COL2A1 (collagen type II alpha 1 chain)
- COL7A1 (collagen type VII alpha 1 chain)
- VIM (vimentin)
- ACKR3 (atypical chemokine receptor 3)
- PALLD (palladin, cytoskeletal associated protein)
- PEA15 (proliferation and apoptosis adaptor protein 15)
- NKAIN4 (sodium/potassium transporting ATPase interacting 4)
- CAMK4 (calcium/calmodulin dependent protein kinase IV)
- ITPR1 (inositol 1,4,5-trisphosphate receptor type 1)
- MAMDC2 (MAM domain containing 2)
- SYNC (syncoilin, intermediate filament protein)
- NCS1 (neuronal calcium sensor 1)
- BACE1 (beta-secretase 1)
- NAV3 (neuron navigator 3)
- LRRC8C (leucine rich repeat containing 8 VRAC subunit C)
- FGF1 (fibroblast growth factor 1)
- PDGFC (platelet derived growth factor C)

Set: PMC3040305-10585 2010 9367 MOESM1 ESM.xls-Suppl Table S3 - TranscriptVenn-ST Up
Study: PMC3040305
